Gene group: Zinc fingers PARP-type
Species: Homo sapiens
Database: HGNC gene groups
Description: The PARP-type zinc finger domains seem to bind specifically to single-stranded DNA and to act as a DNA nick sensor. DNA ligase III contains, in its N-terminal section, a single copy of a zinc finger highly similar to those of PARP.
Identifier: HGNC group 94
Parent terms: subgroup of Zinc fingers

Members (2):
- LIG3 (DNA ligase 3)
- PARP1 (poly(ADP-ribose) polymerase 1)
